positive regulation of protein autoubiquitination
Homo sapiens, Gene Ontology annotations

Any process that activates or increases the frequency, rate or extent of protein autoubiquitination.

Identifier: GO:1902499
Synonyms: positive regulation of protein auto-ubiquitination; positive regulation of protein auto-ubiquitinylation; positive regulation of protein autoubiquitinylation; positive regulation of protein self-ubiquitination; positive regulation of protein self-ubiquitinylation; up regulation of protein auto-ubiquitination
Parent terms: is a positive regulation of protein ubiquitination; is a regulation of protein autoubiquitination
Regulates: positively regulates protein autoubiquitination
Aspect: biological process
Evidence codes: IDA direct assay; IMP mutant phenotype

Genes annotated directly (3):
- MTA1 (metastasis associated 1): involved in, IDA PMID:19805145
- LRRK2 (leucine rich repeat kinase 2): involved in, IDA (has input PRKN) PMID:16352719
- RBX1 (ring-box 1): involved in, IMP (has input CUL3) PMID:14528312
